microRNA set: KCNQ2
Species: Homo sapiens
Database: miEAA, miRTarBase mature

microRNAs (3):
hsa-miR-375-3p, hsa-miR-26b-5p, hsa-miR-148b-3p
